Organism: Xenopus tropicalis
Source: Gene Ontology annotations
Aspect: biological process
Evidence codes: IBA biological aspect of ancestor; IEA electronic annotation; ISS sequence or structural similarity

Genes annotated directly (3):
- dhx29 (DEAH-box helicase 29): acts upstream of or within, IEA
- habp4 (hyaluronan binding protein 4): involved in, IBA
- dazl (deleted in azoospermia-like): acts upstream of or within, ISS | involved in, IBA

Further genes annotated to more specific terms (1):
sh3bgrl

GO term: positive regulation of translational initiation
Any process that activates or increases the frequency, rate or extent of translational initiation.
Identifier: GO:0045948
Synonyms: up regulation of translational initiation; up-regulation of translational initiation; upregulation of translational initiation
Parent terms: is a regulation of translational initiation; is a positive regulation of translation
Regulates: positively regulates translational initiation
Child terms with annotated genes: positive regulation of cytoplasmic translational initiation (1)
